Relations of Homo sapiens SIKE1 in MSigDB transcription factor motif sets, through Pathway Commons

SIKE1 has its expression controlled by NRF1; PAX4; PBX1; STAT1.